Phasianus colchicus colchicus: curated Gene Ontology annotations
Source: UniProt-GOA
Evidence codes: ISS sequence or structural similarity

macrophage activation (biological process, GO:0042116)
- IFNG (Interferon gamma): involved in, ISS

response to interleukin-18 (biological process, GO:0070673)
- IFNG: involved in, ISS

extracellular region (cellular component, GO:0005576)
- IFNG: located in, ISS
